# dendrite guidance (GO:0070983)

Organism: Drosophila melanogaster
Source: FlyEnrichr library GO Biological Process GeneRIF
Set type: genes linked to the term through PubMed papers that mention both

Genes (20):
Mical, NetA, side, Cam, jing, Eph, Abl, Ret, cher, Ten-a, trio, net, Moe, sli, Ten-m, robo1, fra, Sidpn, mmy, beat-Ia
